protein ubiquitination
Candida dubliniensis CD36, Gene Ontology annotations

The process in which one or more ubiquitin groups are added to a protein.

Identifier: GO:0016567
Synonyms: protein ubiquitinylation; protein ubiquitylation
Parent terms: is a protein modification by small protein conjugation
Child terms with annotated genes: protein polyubiquitination (2)
Aspect: biological process
Evidence codes: IEA electronic annotation

Genes annotated directly: acts upstream of or within, IEA (4):
- CD36_13140 (E3 ubiquitin-protein ligase)
- CD36_84750 (RBR-type E3 ubiquitin transferase)
- CD36_44910 (uncharacterized protein)
- CD36_87390 (E3 ubiquitin-protein ligase)

Further genes annotated to more specific terms (2):
- CD36_84360 (putative E3 ubiquitin-protein ligase)
- CD36_85970 (uncharacterized protein)
